Organism: Homo sapiens
Source: miEAA, NPInter mature

microRNAs (12):
hsa-miR-1286, hsa-miR-1292-5p, hsa-miR-185-3p, hsa-miR-205-3p, hsa-miR-20a-3p, hsa-miR-3156-5p, hsa-miR-378a-3p, hsa-miR-4306, hsa-miR-4314, hsa-miR-516b-3p, hsa-miR-556-3p, hsa-miR-558

microRNA set: CYP2A6
